# increased aconitate hydratase activity

Organism: Schizosaccharomyces pombe
Source: PomBase single-locus phenotype annotations

A molecular function phenotype in which the observed rate of aconitate hydratase (also known as aconitase) activity is increased.

Genes whose perturbation gives this phenotype (4):
- lon1 (Lon protease): lon1delta (deletion, Enzyme assay data) PMID:21354177
- grx2 (glutaredoxin Grx2): grx2delta (deletion, Enzyme assay data) PMID:20085751
- pdb1 (pyruvate dehydrogenase e1 component beta subunit Pdb1): agg1-32 (unknown, Enzyme assay data) PMID:7851743
- fxn1 (frataxin): fxn1+ (wild_type, Overexpression, Enzyme assay data) PMID:24997422

Identifier: FYPO:0000921
Synonyms: increased aconitase activity
Parent terms: is a increased catalytic activity; is a abnormal aconitate hydratase activity
